FAR/SIP/STRIPAK complex
Nakaseomyces glabratus CBS 138, Gene Ontology annotations

A conserved protein phosphatase type 2A complex which contains a protein phosphatase type 2A, a protein phosphatase regulatory subunit, a striatin, an FHA domain protein and other subunits (at least six proteins). In fission yeast this complex negatively regulate the septation initiation network at the spindle pole body.

Identifier: GO:0090443
Synonyms: SIN inhibitory phosphatase (SIP) complex; SIN inhibitory phosphatase complex; SIP complex; striatin interacting phosphatase and kinase complex
Parent terms: is a protein-containing complex
Aspect: cellular component
Evidence codes: IEA electronic annotation

Genes annotated directly (2):
- CAGL0H06281g: part of, IEA
- CAGL0M10890g: part of, IEA
